Organism: Homo sapiens
Source: Enrichr library COMPARTMENTS Curated 2025
Set type: proteins located in a subcellular compartment
Resource: https://compartments.jensenlab.org/Search

Genes (31):
ARHGEF7, ASPM, AURKA, BCCIP, CDK5RAP2, FAM161A, GIT1, GPSM2, HSF1, KAT5, KATNA1, KATNBL1, KIF20B, MAP10, MAPKBP1, MAPRE1, NIN, NUMA1, OR2A4, PMEPA1, RMDN1, RMDN2, RMDN3, RNASE7, SACK1D,
SMC1A, SMC3, SPAG5, STAG2, TNKS, YPEL5

Set: MITOTIC SPINDLE POLE
